Compound: PD169436
Species: Homo sapiens
Database: Probes & Drugs

Targets (19):
- PSMA1 (proteasome 20S subunit alpha 1): biochemical pActivity 8.44
- PSMA2 (proteasome 20S subunit alpha 2): biochemical pActivity 8.44
- PSMA3 (proteasome 20S subunit alpha 3): biochemical pActivity 8.44
- PSMA4 (proteasome 20S subunit alpha 4): biochemical pActivity 8.44
- PSMA5 (proteasome 20S subunit alpha 5): biochemical pActivity 8.44
- PSMA6 (proteasome 20S subunit alpha 6): biochemical pActivity 8.44
- PSMA7 (proteasome 20S subunit alpha 7): biochemical pActivity 8.44
- PSMA8 (proteasome 20S subunit alpha 8): biochemical pActivity 8.44
- PSMB1 (proteasome 20S subunit beta 1): biochemical pActivity 8.44
- PSMB10 (proteasome 20S subunit beta 10): biochemical pActivity 8.44
- PSMB11 (proteasome subunit beta 11): biochemical pActivity 8.44
- PSMB2 (proteasome 20S subunit beta 2): biochemical pActivity 8.44
- PSMB3 (proteasome 20S subunit beta 3): biochemical pActivity 8.44
- PSMB4 (proteasome 20S subunit beta 4): biochemical pActivity 8.44
- PSMB5 (proteasome 20S subunit beta 5): biochemical pActivity 8.44
- PSMB6 (proteasome 20S subunit beta 6): biochemical pActivity 8.44
- PSMB7 (proteasome 20S subunit beta 7): biochemical pActivity 8.44
- PSMB8 (proteasome 20S subunit beta 8): biochemical pActivity 8.44
- PSMB9 (proteasome 20S subunit beta 9): biochemical pActivity 8.44
